Organism: Rattus norvegicus
Source: Gene Ontology annotations
Aspect: molecular function
Evidence codes: IBA biological aspect of ancestor

Genes annotated directly (1):
- Sptbn2 (spectrin, beta, non-erythrocytic 2): enables, IBA

Further genes annotated to more specific terms (42):
- Dbnl (drebrin-like)
- Dlg2 (discs large MAGUK scaffold protein 2)
- LOC102552318 (actin-like)
- Erc2 (ELKS/RAB6-interacting/CAST family member 2)
- Tanc2 (tetratricopeptide repeat, ankyrin repeat and coiled-coil containing 2)
- Pls3 (plastin 3)
- Rapsn (receptor-associated protein of the synapse)
- Ctbp2 (C-terminal binding protein 2)
- Erc1 (ELKS/RAB6-interacting/CAST family member 1)
- Ppfia2 (PPFI scaffold protein A2)
- Actn1 (actinin, alpha 1)
- Actn2 (actinin alpha 2)
- Dlg1 (discs large MAGUK scaffold protein 1)
- Dlg4 (discs large MAGUK scaffold protein 4)
- Camk2b (calcium/calmodulin-dependent protein kinase II beta)
- Bsn (bassoon (presynaptic cytomatrix protein))
- Septin7 (septin 7)
- Git1 (GIT ArfGAP 1)
- Mpp2 (MAGUK p55 scaffold protein 2)
- Rims3 (regulating synaptic membrane exocytosis 3)
- Nefl (neurofilament light chain)
- Actg1l1 (actin, gamma 1 like 1)
- Actb (actin, beta)
- Ctnnd2 (catenin delta 2)
- Dnm3 (dynamin 3)
- Ina (internexin neuronal intermediate filament protein, alpha)
- Actg1 (actin, gamma 1)
- Actn4 (actinin alpha 4)
- Rims2 (regulating synaptic membrane exocytosis 2)
- Magi2 (membrane associated guanylate kinase, WW and PDZ domain containing 2)
- Shank2 (SH3 and multiple ankyrin repeat domains 2)
- Nefh (neurofilament heavy chain)
- Shank3 (SH3 and multiple ankyrin repeat domains 3)
- Shank1 (SH3 and multiple ankyrin repeat domains 1)
- Homer1 (homer scaffold protein 1)
- Dlgap1 (DLG associated protein 1)
- Map1a (microtubule-associated protein 1A)
- Dlg3 (discs large MAGUK scaffold protein 3)
- Rims1 (regulating synaptic membrane exocytosis 1)
- Rimbp2 (RIMS binding protein 2)
- Actbl2 (actin, beta-like 2)
- Pclo (piccolo (presynaptic cytomatrix protein))

GO term: structural constituent of synapse
The action of a molecule that contributes to the structural integrity of a synapse.
Identifier: GO:0098918
Parent terms: is a structural molecule activity
Child terms with annotated genes: structural constituent of presynaptic active zone (9); structural constituent of presynapse (3); structural constituent of postsynapse (31)
